Recurrent peripheral facial palsy
Homo sapiens, Enrichr library Rare Diseases AutoRIF Gene Lists

Set type: genes associated with a disease
Resource: https://amp.pharm.mssm.edu/geneshot/

Genes (11):
CD34, SEPTIN9, POMC, ASL, GJB1, NF2, PMP22, KIT, AGA, NAPB, LSS
